Organism: Mus musculus
Source: Alliance of Genome Resources curated wild-type expression
Aspect: anatomical structure

Genes expressed here (5):
- Wnt4 (WNT family member 4): (TS28, RNA in situ)
- Wnt6 (WNT family member 6): (TS28, RNA in situ)
- Wnt16 (WNT family member 16): (TS28, RNA in situ)
- Wnt5b (WNT family member 5B): (TS28, RNA in situ)
- Wnt9a (WNT family member 9A): (TS28, RNA in situ)

Structure: lamina propria of bulbourethral gland of male
Identifier: EMAPA:29792
Parent terms: part of bulbourethral gland of male
